Organism: Homo sapiens
Source: Human Phenotype Ontology gene annotations

Genes with this phenotype in their diseases (2):
- KNSTRN (kinetochore localized astrin (SPAG5) binding protein): Combined immunodeficiency with facio-oculo-skeletal anomalies (ORPHA:221139, frequent)
- PIK3CD (phosphatidylinositol-4,5-bisphosphate 3-kinase catalytic subunit delta): Combined immunodeficiency with facio-oculo-skeletal anomalies (ORPHA:221139, frequent)

Further genes annotated to more specific terms (96):
- AK2 (adenylate kinase 2)
- AP3B1 (adaptor related protein complex 3 subunit beta 1)
- ATM (ATM serine/threonine kinase)
- ATP6AP2 (ATPase H+ transporting accessory protein 2)
- BCL10 (BCL10 immune signaling adaptor)
- BCL11B (BCL11 transcription factor B)
- BLM (BLM RecQ like helicase)
- CARD11 (caspase recruitment domain family member 11)
- CASP10 (caspase 10)
- CASP8 (caspase 8)
- CD28 (CD28 molecule)
- CD3E (CD3 epsilon subunit of T-cell receptor complex)
- CD3G (CD3 gamma subunit of T-cell receptor complex)
- CD4 (CD4 molecule)
- CD40LG (CD40 ligand)
- CD8A (CD8 subunit alpha)
- CIITA (class II major histocompatibility complex transactivator)
- COPG1 (coat protein complex I subunit gamma 1)
- CTLA4 (cytotoxic T-lymphocyte associated protein 4)
- CTNNBL1 (catenin beta like 1)
- CTPS1 (CTP synthase 1)
- DCLRE1C (DNA cross-link repair 1C)
- DEF6 (DEF6 guanine nucleotide exchange factor)
- DIAPH1 (diaphanous related formin 1)
- DMRT2 (doublesex and mab-3 related transcription factor 2)
- DOCK8 (dedicator of cytokinesis 8)
- EPG5 (ectopic P-granules 5 autophagy tethering factor)
- EXTL3 (exostosin like glycosyltransferase 3)
- FAS (Fas cell surface death receptor)
- FASLG (Fas ligand)
- FOXN1 (forkhead box N1)
- FOXP3 (forkhead box P3)
- GATA2 (GATA binding protein 2)
- GUK1 (guanylate kinase 1)
- HLA-DPB1 (major histocompatibility complex, class II, DP beta 1)
- IKBKB (inhibitor of nuclear factor kappa B kinase subunit beta)
- IKZF2 (IKAROS family zinc finger 2)
- IL27RA (interleukin 27 receptor subunit alpha)
- IL2RA (interleukin 2 receptor subunit alpha)
- IL2RB (interleukin 2 receptor subunit beta)
- IL2RG (interleukin 2 receptor subunit gamma)
- IL7R (interleukin 7 receptor)
- IRF1 (interferon regulatory factor 1)
- IRF4 (interferon regulatory factor 4)
- ITK (IL2 inducible T cell kinase)
- ITPR3 (inositol 1,4,5-trisphosphate receptor type 3)
- IVNS1ABP (influenza virus NS1A binding protein)
- KDM6A (lysine demethylase 6A)
- KMT2D (lysine methyltransferase 2D)
- LAT (linker for activation of T cells)
- LCK (LCK proto-oncogene, Src family tyrosine kinase)
- LCP2 (lymphocyte cytosolic protein 2)
- LEP (leptin)
- LEPR (leptin receptor)
- LIG1 (DNA ligase 1)
- MAGT1 (magnesium transporter 1)
- MAN2B2 (mannosidase alpha class 2B member 2)
- MAP3K14 (mitogen-activated protein kinase kinase kinase 14)
- MYC (MYC proto-oncogene, bHLH transcription factor)
- NCKAP1L (NCK associated protein 1 like)
- NHEJ1 (non-homologous end joining factor 1)
- NSMCE3 (NSE3 component of SMC5/6 complex)
- OTULIN (OTU deubiquitinase with linear linkage specificity)
- PGM3 (phosphoglucomutase 3)
- PIK3CG (phosphatidylinositol-4,5-bisphosphate 3-kinase catalytic subunit gamma)
- PIK3R1 (phosphoinositide-3-kinase regulatory subunit 1)
- POLD1 (DNA polymerase delta 1, catalytic subunit)
- POLD3 (DNA polymerase delta 3, accessory subunit)
- POMP (proteasome maturation protein)
- PSMB9 (proteasome 20S subunit beta 9)
- PTCRA (pre T cell antigen receptor alpha)
- RAC2 (Rac family small GTPase 2)
- RAG1 (recombination activating 1)
- RAG2 (recombination activating 2)
- RASGRP1 (RAS guanyl releasing protein 1)
- RFX5 (regulatory factor X5)
- RFXANK (regulatory factor X associated ankyrin containing protein)
- RFXAP (regulatory factor X associated protein)
- RHOH (ras homolog family member H)
- RNF31 (ring finger protein 31)
- RNU6ATAC (RNA, U6atac small nuclear)
- RPA1 (replication protein A1)
- SASH3 (SAM and SH3 domain containing 3)
- SEC61A1 (SEC61 translocon subunit alpha 1)
- SMARCAL1 (SNF2 related chromatin remodeling annealing helicase 1)
- STN1 (STN1 subunit of CST complex)
- SYK (spleen associated tyrosine kinase)
- TCF3 (transcription factor 3)
- TNFRSF1B (TNF receptor superfamily member 1B)
- TOM1 (target of myb1 membrane trafficking protein)
- TOP2B (DNA topoisomerase II beta)
- UNC119 (unc-119 lipid binding chaperone)
- WAS (WASP actin nucleation promoting factor)
- WDR1 (WD repeat domain 1)
- WIPF1 (WAS/WASL interacting protein family member 1)
- ZAP70 (zeta chain of T cell receptor associated protein kinase 70)

Phenotype: Abnormal T cell subset number
Abnormal increase or decrease of absolute number (either count per volume or percentage of total lymphocytes) of any T cell subpopulation, commonly characterized as CD3+ lymphocytes, in the blood, compared to a reference range for a given sex and age-group.
Identifier: HP:0025540
Parent terms: is a Abnormal T cell morphology
Child terms with annotated genes: Abnormal CD8+ T cell subset proportion (13); Abnormal mucosal-associated invariant T cell proportion (1); Abnormal total CD4+ T cell number (51); Abnormal CD4+ T cell subset proportion (28); Abnormal total CD8+ T cell number (24); Abnormal CD4:CD8 ratio (31); Abnormal naive T cell proportion (20); Abnormal double-negative T cell proportion (6); Abnormally low T cell receptor excision circle level (15); Abnormal memory T cell proportion (14); Abnormal exhausted T cell proportion (1); Abnormal gamma-delta T cell proportion (5); Abnormal HLA-DR+ T cell proportion (3)
